GO term: regulation of granulosa cell apoptotic process
Species: Rattus norvegicus
Database: Gene Ontology annotations
Description: Any process that modulates the frequency, rate or extent of granulosa cell apoptotic process.
Identifier: GO:1904708
Synonyms: regulation of granulosa cell of ovary apoptotic process
Parent terms: is a regulation of epithelial cell apoptotic process
Regulates: regulates granulosa cell apoptotic process
Child terms with annotated genes: negative regulation of granulosa cell apoptotic process (1); positive regulation of granulosa cell apoptotic process (2)
Aspect: biological process
Evidence codes: IEA electronic annotation; ISO sequence orthology; ISS sequence or structural similarity

Genes annotated directly (1):
- Bok (BCL2 family apoptosis regulator BOK): involved in, ISS; IEA; ISO

Further genes annotated to more specific terms (3):
Bad, Pgr, Sirt1
